Curated Gene Ontology annotations of one organism
Evidence codes: IPI physical interaction

protein binding (molecular function, GO:0005515)
- E6 (Protein E6): enables, IPI with UniProtKB:Q12959 PMID:24550280

Organism: human papillomavirus 45
